Organism: Aspergillus nidulans FGSC A4
Source: Gene Ontology annotations
Aspect: biological process
Evidence codes: IMP mutant phenotype

Genes annotated directly (1):
- ANIA_00988 (protein lkh1): acts upstream of or within, IMP PMID:23516554

Further genes annotated to more specific terms (7):
- AN0641
- ANIA_00387 (deoxyribodipyrimidine photo-lyase PHR1)
- ANIA_02330 (protein lsdA)
- ANIA_05457 (protein noxA)
- ANIA_08741 (protein mtfA)
- cpcB (guanine nucleotide-binding protein subunit beta)
- dop1

GO term: regulation of cleistothecium development
Any process that modulates the frequency, rate or extent of cleistothecium development, a process that leads to the formation of a cleistothecium. The cleistothecium is a closed sexual fruiting body that contains ascospores in linear asci, characteristic of some filamentous Ascomycete fungi such as members of the genera Aspergillus and Emericella.
Identifier: GO:0070796
Parent terms: is a regulation of reproductive fruiting body development
Regulates: regulates cleistothecium development
Child terms with annotated genes: negative regulation of cleistothecium development (2); positive regulation of cleistothecium development (5)
